microRNA set: Abhd13
Species: Mus musculus
Database: miEAA, miRTarBase mature

microRNAs (3):
mmu-miR-223-3p, mmu-miR-362-5p, mmu-miR-541-5p
